Organism: Mus musculus (genes given as human orthologs)
Source: ChEA3, literature ChIP-seq library
Content: genes bound by the factor in one published ChIP-seq study

Putative targets (2059):
ZCCHC7, PPP2CA, PHOSPHO1, KLHL22, UBQLN4, TEX264, ZFHX2, ACLY, COX5A, ARF1, TXNL4A, THUMPD1, BTBD7, RNF19A, STAG1, MAD2L2, DNAAF5, TFDP2, ELP2, MIF, ROCK1, SLBP, GART, ZMYM6, WTAP,
LPGAT1, HAUS1, FBXL14, GRK4, PNPLA8, RIOK1, UQCRH, NUP50, CDC42SE2, CYP2S1, TOP3A, WEE1, SDC4, TOMM7, BTBD9, ABTB1, RAB12, OPLAH, STK40, BMPER, RASGRP2, UHRF1, ICA1, RDX, POMGNT1,
UACA, RNASEH2B, SIRT1, ALDH6A1, ANKRD6, PRR15, DAPK2, WIZ, RETSAT, TCEA1, PIK3CB, MRPL47, S1PR3, CRTC1, APBA2, ATP10D, PELP1, PDCD5, CRIPTO, APAF1, UTP15, DLGAP4, ZRANB2, CHST8, INPPL1,
LMBR1, ME2, NANOG, SLC12A8, MAGI1, RACK1, KANK2, ALG14, GSE1, FBXL6, NARF, WDFY2, LRSAM1, KHDRBS1, NCAPD2, FOXK1, PDSS2, AP1G1, MLLT11, TOE1, ABCD1, RO60, ANKRD42, SRR, GCNT1,
KRIT1, RPSA, ZC3H14, TCL1A, RANGAP1, ATP10A, NOL9, ACP5, ARL8A, FBXO45, RYBP, SPIN1, ZDHHC12, SMC2, CLIP2, ZFAND2B, CTNNB1, THAP3, CAPZA2, CNOT2, GIGYF2, MEF2D, RAC1, ACOT9, SUPT3H,
SPINT1, SLC4A3, TFRC, ANXA8, MAFK, PTPRA, SLC33A2, DMWD, NTNG2, MTHFD1, ISCA1, TMSB10, TPK1, KPNA1, NECTIN2, MXD4, CNOT7, SENP3, FBXO39, LRRC20, KLHL21, OPTN, OXCT1, CCN3, ZNF106,
NSD2, STX12, RGL2, PARP1, RALBP1, FDFT1, SMAD3, LUC7L2, ZNHIT2, PLEKHG4, PACS1, SGO1, RPL5, XPNPEP3, ACADL, EEF1A1, MAN1C1, POMP, IRAK3, TKT, SNN, DDX5, CRLF3, RAN, RPS19,
PRDX3, TOMM70, PPP2R5B, SH2B1, ZBTB6, PPIL1, PIGZ, YEATS4, SMAD2, HERPUD2, ARL8B, LRP6, EZR, ARPC5L, UBE2R2, PIDD1, ZMYM1, LIN52, RIOX2, COPG2, MIER2, ARID3A, LY6H, FYRD1, POLR2I,
NINJ1, THOC6, DHX32, POU2F1, SLC25A1, ANAPC7, SLC13A2, CDK5, ARPC4, THBS3, GXYLT1, CDKL1, PHAX, PPP1CB, TIGD5, LEPROTL1, CIAO1, SLC25A27, ANKRD37, B3GAT3, KIF3B, CNNM3, PRKCI, LYPLA2, SLC25A42,
CD164, IQGAP3, TCF19, DARS1, ACTN1, PTPN21, ARL6, ZBTB37, AGO2, LHX5, MAN2C1, DCTN4, PDK1, HOXC13, CRYBA4, MOB1B, SGCB, TRRAP, DGKZ, SPRYD3, B3GNT2, CD68, GTF3C4, XPO5, BANP,
CMTM6, ADCY7, HDGF, ZXDC, EIF4ENIF1, SIN3B, GTF2H1, ZBTB7A, ABLIM3, LRRC1, LSM4, FUBP3, EIF4B, CDKL3, FBXO21, BRDT, VWA1, THAP7, CDC42SE1, DNAJC6, CTPS1, TRIM56, HNRNPH3, NECTIN3, RFC4,
AGPAT2, UBE4A, POLR2A, MRPS33, AMDHD2, SETD6, POU5F1, TMEM179, U2AF1, ATF3, CCT4, HOMER3, NXF1, ADH5, RTN4, SERTAD1, SEMA4B, NEK7, PRMT7, RPS15, SLC1A1, DDAH2, SSNA1, SRSF5, CENPQ,
ANXA5, BHLHA15, VPS11, TATDN2, PTP4A1, RNF130, AGAP3, DNER, PDLIM5, FZD10, VGF, TMEM150A, GNPDA1, ANKRD28, MPHOSPH10, LSM3, CTNNAL1, GAN, SCCPDH, GTF2H5, CHSY1, AP1G2, NDEL1, RFX1, COL5A1,
MFN2, PRODH, BUD13, SON, ICMT, TPRA1, EPN1, CC2D1B, GALNS, SLC71A1, SPATA1, FBXO2, EXOSC7, CORO7, FOXA3, RNF2, SLC25A39, ANKMY1, PHYKPL, RSBN1L, UBE2D1, TRA2A, BCAT2, B4GALT7, NAA30,
ERBB2, COX7A1, MKLN1, LIN7B, CADM4, DAP, KLF10, FZD2, ARL4A, KLHDC3, NUP62, PIGP, IER2, CLDN3, FYTTD1, RPL22L1, LMX1B, LNPK, BCL7C, TMEM134, HAUS2, RCBTB1, NCOA5, RIPK1, NAPB,
WBP2, CSNK1G2, CDKN2AIP, BARX2, ACP3, PDE8A, COL6A2, POLR3H, HNRNPC, KDSR, UBTD1, SCAF11, NEK11, ZFP64, IDI1, PAK1IP1, ERLIN1, TRIM35, TMED6, PDK3, GAR1, KCTD20, BAG4, ATL2, SMARCC1,
PPP1R10, COG1, GATAD2A, PIM1, DGUOK, ISCU, RPL8, MFAP3, PLIN3, MSH2, BAZ1B, PPM1A, RFX3, GLRX3, SOCS2, CHCHD4, DSTYK, EEA1, COX19, PPIH, TRIP13, KRTCAP2, TMEM171, AGK, UTP3,
FPGS, BYSL, DDX41, ACTN4, MPC2, DCAF12, GALNT1, ANKRD17, LEMD2, NOTCH1, MORC3, HAGH, RNF14, SOX15, CLCN6, IGSF8, PLXNB1, KCNK6, VPS37A, CBLC, SUPT6H, ARHGEF2, TOB2, UBE2G1, TYW1,
STARD4, TLE4, PYM1, C2CD2L, BARD1, FGFR4, SERF1A, ACADS, GTPBP6, UAP1, USP10, NCOA3, IRGQ, TOB1, ARHGAP33, HINT1, ARV1, KLF4, BAIAP2L1, EFNB2, DHX33, UXS1, PTOV1, CKAP4, HERC4,
SUN2, LIMK1, TMEM177, NUP160, ABCC4, FAF1, PIP4P2, NOTCH2, LRP11, MESD, XPO1, RAP2A, HCK, PRCP, TRAF6, MGMT, ANP32B, SLC25A22, TNFRSF12A, ROR2, SFT2D2, ITFG1, TBC1D15, REPIN1, RPS11,
CALM3, RC3H1, GDPD3, TRIM28, JUNB, ETV3, RIPPLY1, CLTC, HVCN1, NSUN2, NIBAN3, ZMYND12, SRRM1, ALG6, AFF4, CIB1, STK32A, CTDSPL2, USP32, SP4, TRIM26, MMS19, MRPS2, ATG4D, ELMOD3,
ATP5F1D, ATP12A, PHLDA3, VAMP4, PDE11A, FKBP3, UBE2G2, RBFOX2, MAP4K2, ABL1, TAF10, CAMK1D, GRPEL2, CAPN1, ADD1, KCTD9, IVNS1ABP, CSNK1A1, CSRP1, SLC6A7, BMAL1, PSMD14, PLSCR3, PIPOX, ITPRID2,
NFYC, IGSF3, CDK4, NVL, MARS2, PSIP1, HMGCL, CERS5, HSPA12A, NUP107, TAL2, DPY19L4, LRP10, IPMK, HMGCLL1, RFC1, FBXO36, OSR2, MGAT4B, DNAJA2, RAPGEF1, TRIM15, TEX10, ATP5F1E, FBXO38,
ITPKC, SNIP1, MTA2, PRUNE1, FANK1, POP7, KAT6A, MAD1L1, TXNDC11, ING2, HSF5, HNRNPU, PCGF3, TBC1D17, TIPRL, SLC25A23, SCUBE3, S100PBP, SRGAP1, AHI1, KDM2A, SNX14, FADS1, ITSN1, ESRRA,
MAP1LC3B, PCNP, ZDHHC3, MRPS15, PHF1, SUMO2, RPS6KA3, ITGA2, TRIM46, BAG1, TNFRSF13C, GABPB1, ERI2, FGFR3, PHKB, VAC14, TPRKB, PPARA, PAFAH1B3, ASXL2, CEBPG, ALYREF, GLIPR2, SLC5A11, AEN,
ADSS2, CRY2, RBPMS2, ZIC5, RPS28, YPEL1, TRAPPC1, MOBP, DNALI1, CALCOCO1, STN1, CCNI, JPT1, TBC1D13, RTN4R, ATXN2, TRAPPC10, ABCF3, UNC5A, TBC1D31, ATP1B3, GFOD2, KATNB1, PHYH, SPAG7,
HSP90AB1, ATG4B, LGALS3, SNX10, WDR55, CTCF, CMTM7, RXRA, CHST12, FCHO2, THOC1, HS1BP3, FCHO1, MED21, SLC25A16, PATZ1, MSMO1, NSMCE2, MECR, GPD1L, MAD2L1BP, ERCC6L, NTAN1, NID2, KIF1B,
ABL2, TSSK6, GIPC1, PLEKHG2, TTF2, CCNF, PIP4K2B, UNC13A, ITGB1, NRTN, CSNK2A1, CXXC1, PTK2B, BCL7B, TMCO6, EEF2K, STK11IP, ZC3H15, GFOD1, PWP1, BSPRY, EEFSEC, CKS2, BCCIP, STXBP2,
FBXO31, METRNL, OGDHL, PARD6B, AFMID, SBF1, LARP1B, SUMF2, LDLRAP1, RPS3A, POLR1D, EFNA3, SACM1L, ORAI1, PAICS, METTL6, SND1, PGPEP1, ZDHHC23, DDX54, PTPN6, TAPBP, STK38, BACE2, CNOT8,
MS4A13, GDA, FOXD3, SLC4A11, D2HGDH, TMBIM6, YARS1, PHF23, B3GNT5, AFG3L1P, POLDIP3, STX16, AHDC1, CSNK2A2, EIF3E, PPP1R11, SGTB, SRP19, KCNK5, TMEM141, HIPK2, MCEE, CANX, PRPF3, MAST1,
TRPM7, RNF13, IFRD2, NR1I4, MIF4GD, HUNK, ISYNA1, ANKRA2, RAB3D, MFAP3L, BAP1, ENO1, CBFB, RPS6KA5, NCAPH2, ACADM, KLHL2, ZNRF1, GPR155, IL15, TRADD, MGLL, CRYZL1, MTMR12, DSTN,
PIF1, TRIM7, TRIP4, HEXB, VPS4A, PAWR, PRDM2, MREG, AVPI1, LARS2, LRRC8A, GLI3, CLTB, NDUFB5, SLC39A6, MASTL, AACS, DDOST, TSEN34, KRT18, MMAA, TMEM74, DNAJB1, ENTPD7, NFYB,
RARG, IRF1, DOK4, HPS3, GPR35, NFRKB, PLEKHG5, ZC3H12A, ASTE1, PYGL, MAP3K4, HINFP, RHEB, TTC9C, ARSI, PIP4K2A, ACBD4, CCDC92, EHD1, SYNCRIP, LGI4, SLC16A9, LRRC57, SDAD1, STARD6,
NDUFS7, USP42, DAP3, EIF2S1, BCL10, H3C11, CAST, E2F8, SLC5A6, HDLBP, EIF4E2, NUP188, ARHGEF17, GOT2, CERS2, FBXO5, EIF5, PKP2, PRELID2, FABP3, TOMM40, ECH1, B3GALT4, TIPE1, OLFM1,
ZBTB5, CENATAC, YWHAG, SC5D, UNC50, TMEM25, RAB43, DCLRE1A, ABHD2, CBL, YWHAB, ECD, P4HA2, TSC22D4, IGSF9, ING1, ACTN3, TTLL1, AKT1S1, TUBA1C, POLR2E, HSPD1, CHURC1, ZHX1, NQO2,
RAP2B, RCAN1, NBL1, DNAJC1, CLDN4, SLC1A5, RNF166, ACSS2, CLK4, PRDM14, XPO6, TRAM1L1, TUBA1B, RNMT, PACS2, RAB35, SLC35G1, ETF1, MRPS7, TMEM63C, UBE2O, PAQR8, PABPC1, SLC25A13, MRM3,
ENTR1, PLAG1, ICAM5, NIPSNAP2, IPO13, PTMS, MRPL57, ETNK2, ACKR3, DYRK3, KCNA4, SESTD1, SORCS2, PCF11, IRF9, MAP2K3, TTC9B, MRPL18, KLHL11, RANBP17, MSH6, UGDH, SFRP1, AFG2A, SLC8B1,
DPP7, CELSR1, ESD, SERINC3, HEATR3, TRIM41, TRIM25, CBLL1, CFAP263, CHST11, CDHR1, PTCH2, ETHE1, DBF4, EEF1B2, VAMP3, ETFA, NCBP2, TRIP12, NABP1, ADSL, LLGL1, TSPO, EFNB3, GNPTAB,
RNASE4, FXYD4, MYCBP, ARID1A, TUBE1, LGALS8, MAPK7, SEC14L1, SLC17A5, LNX2, VMP1, PYCARD, SLC66A2, BCKDHA, ACAP3, GPR137, IFRD1, DPYSL2, PRDM4, CDR2, ALKBH5, NR2F6, EBNA1BP2, CENPA, THBD,
BOLA3, LNPEP, FLII, SSB, TMEM127, LHB, FYN, ATP6V1B2, RLIM, BSDC1, SCO1, LARP6, GNMT, SYNGR1, INSR, SNAPC3, FGF3, PPIF, ACAA2, DCPS, ROCK2, PPFIBP1, RRN3, PMAIP1, MRPS17,
PIK3R1, TRIM59, TTC13, IRF6, SLC22A5, TBC1D10C, UBAC2, RPL21, FBXL3, SDCBP, HSPA2, LDB1, TACC1, GLRX5, HELB, GGA3, AP2A1, NFE2L2, IRF3, POLE, TSPAN17, AGPAT5, HINT3, TBX20, CSNK1G1,
NT5DC3, MYBBP1A, PPP1R15B, CAMK2D, PDRG1, SQLE, RBM22, ABCG4, YME1L1, HTATSF1, KCNB1, MRPL12, SGPL1, ID3, ANKS1A, MON2, DENND2C, PKN2, SLTM, SUGP1, HMGB2, UHRF2, RGMA, POLR3B, PSME4,
SLC66A3, ASAP3, GFRA2, ALS2CL, BRD9, HNRNPH1, C14orf39, GAMT, USP13, ASS1, CSTB, ANO1, RBBP8, SPAG9, TNFAIP1, HES2, OPA3, TMEM53, NUP133, SLC22A4, WASF2, NKAIN2, SKAP2, PKM, UBE4B,
PPP1R16A, SLX1B, ANLN, CDC16, UNC119, TMOD3, WNT7B, CDKN1C, MTG2, SHOC2, CDKN1A, SNX5, POLG2, ADCY3, COMT, SLC12A9, CPNE4, RASSF3, TERT, CDC27, SORT1, LAMA1, CST3, SMPD3, POLA2,
FKBP9, CDH3, BCS1L, ALOX12, LY6E, SNX11, TOR2A, AHCYL1, LPCAT1, CDH5, LUZP1, ARHGEF18, REV3L, DAZAP1, LMF1, TPT1, FCHSD2, ALDH16A1, ABI2, KIF16B, TGIF2, MCUR1, AKAP8, EPHB4, COQ9,
DUT, PTGFR, SMOX, TRAPPC2L, SH2B2, RASL12, PLD3, RER1, AZI2, EYA3, RPA1, PGM1, STRN, PTMA, CITED2, FBXO44, KIF11, MXD3, FOXD2, PTPRN2, RAVER2, ALKBH7, RXYLT1, MTMR4, SGO2,
HIPK3, AP2M1, MCOLN1, TMEM132E, CIT, CALM1, BCR, RBM34, PMVK, FBXO6, SIVA1, CPSF3, E2F5, AKAP1, PIP4P1, PCSK4, DDX31, TMSB4X, ITGB3BP, DCUN1D2, SDCCAG8, RIOK2, WWOX, VCPIP1, CDCA4,
REEP6, NXPH4, SPHK1, CRHR1, IFT57, CX3CL1, STYXL1, DAZAP2, SPIRE2, CBX7, MEGF11, IFT140, RNF7, ANXA11, TDRD3, MICU1, MIDN, HOXA1, TBC1D9B, MBTPS1, HNRNPD, ATP23, GINS3, KLF5, KIF15,
TADA3, COPS7B, PABPC4, SCAF4, RPL12, BRPF3, TMEM65, ELMOD2, SERAC1, C1QBP, MACO1, SLC7A6OS, SUN1, CAPRIN2, PDE4A, NGFR, YWHAQ, MFGE8, ADAM17, RWDD1, TMEM135, UBE2N, LRRFIP2, POLR1G, SAP18,
RASGRP1, SPSB1, LFNG, RHOG, ZFP3, RBM4B, LETMD1, DYNC1I2, POFUT2, NRAS, CCR9, CEP78, MED9, PPIB, WDR36, MND1, SMAP1, NR4A1, BMP8A, MYO9B, EIF2AK2, CHMP1B, NIPA2, POLR3G, USPL1,
RB1, MRPL40, TUBGCP2, LAMB2, P2RY2, SHQ1, DMRT1, PLEKHG3, SENP8, RNF170, B3GNT8, STK39, MRM2, DTX4, KLRG2, SRSF7, COMTD1, MBD6, DHRS13, DDX11, CNIH3, EIF4H, ISOC1, BRPF1, RRAGA,
RPS6KA2, PSD4, WIPF2, MYBL2, TRIM27, STAT2, MED20, GABBR1, FBXL8, MTHFR, CBX1, PRR11, FNBP1L, ITPR3, GK5, AKAP12, HIGD1A, ZFAND2A, YWHAZ, TSPAN15, GIT1, NME2, GPT2, KATNAL1, GLG1,
TXNRD1, STK24, SPATA22, RASSF7, WWC1, PPL, SEH1L, CCHCR1, MSI1, LSM12, ZFAT, PPIA, CRIP2, BRWD1, SEC61A1, DTD1, SNUPN, ANKRD9, STRA8, TEF, COPS6, CYFIP1, TMEM54, DTL, SOD1,
ADI1, SENP5, DUSP7, FARP1, CFL1, THRAP3, ARL15, FAF2, UNC13D, HEXIM1, HLF, HOOK1, ECHS1, CAVIN3, PICK1, MAP3K6, UTP18, ASB1, AP2S1, TMPO, ARL2, TSPAN1, SRPK1, KDM5B, UPF1,
WNT8A, PRKAR1A, ANXA2, GLIS2, LRRC42, CEP95, GLP1R, VPS37C, NOMO1, HACD1, THAP12, KDELR3, NOD2, ARIH1, EPB41L5, KLHL34, NDRG2, GOLGA2, EIF4A2, UBE2D3, PRDX1, ATP2A3, GLE1, ZFP42, SMARCD1,
MID1IP1, PPP2CB, EIF4A1, PPP1R12A, TBL1XR1, TENT4A, RAPGEF6, BMPR1A, ABI1, EIF3I, SPC25, POLR2D, IGF1R, SLC16A1, SRSF3, RNF149, TPST2, SLC30A9, SNAI3, STEAP1, FNBP1, NDRG1, NFAT5, IL17RC, CPT1B,
STX4, SLC12A7, CREB3, GDI1, LONP2, KRCC1, DGAT1, E2F1, HDDC3, CHMP5, PABPN1, GTPBP2, RPS15A, XRCC3, ARHGAP12, TUBB2A, CLPTM1, ERP29, CCT3, PLEKHH3, TTLL3, LMTK2, ATP8B3, RBPJ, ZKSCAN3,
PRKAB2, CDC42, XBP1, ERGIC3, TENM1, ERBIN, PLD2, RDM1, JAK2, HCFC1, OAZ2, RNF167, POLR3D, LRRFIP1, ADM, AFG1L, MYNN, SMNDC1, SH2B3, PRAF2, SAR1A, CLPB, PSMD2, FBXO30, GPX4,
BCAP31, CCM2, OPN3, TMEM131, FOXN2, MYH9, RAB24, CARM1, SKP2, HYCC1, GM2A, ACP2, POU2F2, NUAK1, TIPARP, NPM3, L1TD1, MORC1, DVL2, MTSS1, SYT1, CYB5B, USF2, RNF11, ADIPOR1,
ATAD2, POLR1E, NEIL2, USP30, UCHL5, E2F7, LRRC61, PSAP, ABCA3, KNDC1, LARGE2, TTC4, CYP27A1, PKN3, RFNG, TCFL5, AIP, RAD54L, LRPPRC, FKBP1A, BAD, CBR3, IFT54, MRPS18B, ADM2,
DYNC1H1, OTUD4, L2HGDH, DMC1, TCP1, PCBP1, SNRPD3, SERPINB5, SLC25A35, RPL22, DSN1, BTF3, CYP1B1, KLHL20, DDX55, FDPS, NT5C2, GFM2, HIPK1, MRPL50, SLC12A4, RSRC2, RPS2, USP22, ORC6,
LMNB1, WNT6, DIMT1, UTRN, AZIN1, DUSP10, GTF2F2, SRD5A3, PER2, SMG7, MTERF3, ACO1, CALU, USP43, SNTB2, PLEC, INTS12, MRPL16, PROKR2, BPTF, RREB1, STIP1, BCL2L12, PRKAG1, OLA1,
NOTCH4, CTR9, DLL4, SCFD1, WHR1, RTEL1, ANAPC2, CDK2, LTBP2, KRAS, CBLN1, PITPNB, KRABD3, TRA2B, IMPA2, GABARAP, HIRA, UBE2Z, ATXN2L, LSM1, CCDC68, ZFAND3, TRAPPC5, METTL8, TTC14,
NIP7, RASA2, JPH1, CABIN1, MSH5, MPND, RABIF, TMEM33, PTPRJ, CALR, TACO1, A4GALT, CRABP1, CGGBP1, WDR48, CACNA1H, ARL5B, CD47, PYGO2, ARRDC1, ADGRE5, PDCD6, GPX1, TMED3, RAB5A,
CCNO, PJA2, DDX42, PWWP2B, NAE1, TBP, CTNNA1, GLOD4, PGM2L1, CRBN, SCRIB, ST13, SH3GL1, STK35, HIVEP3, SMYD5, CCDC83, CPEB2, SPRY4, MICAL1, GPSM2, PSEN1, ZFP41, ESF1, PDSS1,
CDC42BPB, PPP1CA, RAD9A, SPATA2L, MORN1, LMAN1, STRADB, ARF4, CPSF6, FAR1, RNF185, GFER, TST, FOXQ1, IMMT, CCT6A, PFDN2, SNF8, PDLIM1, HOOK3, MPC1, TMEM106C, RANBP2, GLIS1, NES,
PLEKHA2, WDR53, GPC4, AHRR, CCNE1, OSTM1, WWC2, TCF4, AP3D1, CAMTA1, CHCHD7, FBXW8, WARS2, ANKRD10, RPS25, MRPL51, TGIF1, ADRM1, TMIE, PPP1R7, MRPL1, HIC2, NFATC3, RASSF1, BAIAP2,
ZDHHC18, GRK6, SLC71A2, TMEM126B, KCNMA1, PDIK1L, MOV10, RAB5C, ACBD3, AMIGO2, RIPK3, PUS7, SULF2, NEIL3, TRIM3, ZNG1A, NUAK2, CTDP1, POLR3F, GTF3C5, TMEM123, SERTAD2, GLS, COMMD2, DDI2,
TXNDC9, ACVR1B, ADIPOR2, NAGS, NOP2, SSR1, CORO1C, COG8, SH3GLB1, RIF1, FKBP4, HSPA13, CRB3, FASTKD4, PLPP2, NT5DC1, EXOSC5, PPP1R14B, UBE3B, CAB39, GFUS, NMT2, RBPMS, PCMTD1, ZFPM1,
CERS1, LYAR, SOX12, SYNRG, ELMO3, TAMALIN, DR1, SLC44A3, LTO1, RPL37, CHMP7, MRPL15, CCDC28A, DEPDC7, YKT6, GNAO1, CCS, CHD9, HADHA, ZYG11B, SDC3, LIG1, IMPDH2, B3GALNT2, BLVRB,
SYT7, LAMTOR2, BRD1, EIF2B5, PARD6A, SERINC1, TBK1, IRAK2, SEMA6A, RIC8B, GTPBP4, STARD3NL, ADGRL1, PXMP2, PARD3, STAT6, UCP2, MYBL1, CLCN3, CYB561A3, MAP4K3, PPP1R14A, HABP4, FOXO6, HS3ST3A1,
SLC52A1, IFITM3, GNPAT, METTL16, CKMT1A, EVPL, RASSF5, CYB5A, CYB5R1, LMAN2, TBCD, TCEA3, TWSG1, AGFG1, FUS, PGBD5, ANGEL1, DONSON, TUT7, FANCG, RPS5, ANGPTL2, ORAI3, TAF5L, PRKACA,
MTDH, COX17, VDAC3, QRICH1, SF3A1, UVRAG, MPHOSPH6, MSI2, CCT7, FOXH1, MDH2, CUL3, POLB, ATAD3A, ACO2, ASNS, SLC29A3, CNN3, USP27X, ACTR2, SLC30A6, TMEM41B, TLE6, ATIC, ZNRF2,
DRC5, ARVCF, UNC45A, SNRNP70, TRIM13, MNT, PRKAB1, HPS5, MLLT6, CD109, DCLK1, DDIT4L, ACOT8, SPATA6, SET, DKKL1, MYB, MARS1, TAS1R1, LRRC8D, TTC33, GTF2A2, TRIM71, ZFYVE1, APH1A,
TUSC1, SOCS3, HS6ST1, CLCN2, AMOTL2, CHMP2A, RAB1A, CCNL2, CDC34, PARP6, PPM1G, TSC22D1, TMC6, PPP1CC, RBM38, PARP2, MICU2, ZBTB44, NEK2, SPATA20, SEC13, IFNLR1, MTFR1, NDUFS1, RPS6KA1,
GLT8D1, RAB23, GTF2A1, FBXL18, ZDHHC24, CENPU, GNB1L, APBA1, FOXO3, TEP1, TDRD1, VPS26A, GOLIM4, NDUFA7, EPS15L1, SERPINI1, NIT1, TMEM64, CBLN3, BNIP3, STX2, KIF2A, MBTD1, SEC11A, KCTD19,
TLE5, FBXO15, NACC1, KLF16, DCLK2, HEY2, B4GALT5, PDZD11, F2RL1, CCNL1, SOS1, GRSF1, SNAP29, SARS1, REV1, SBDS, SDF4, CYP39A1, CC2D1A, TMEM43, NUF2, MED4, RAB8B, PLOD1, SLC35E1,
ULK2, YES1, CERS4, PRRC1, TBC1D24, ALDH7A1, MMP17, CTH, NPPB, MRPL17, AGO3, NCAPH, USP12, B3GNT7, C12orf57, CDK5RAP1, NUTF2, ADRB2, MEF2A, PNPLA3, KCNS3, TENT2, LZIC, NMNAT1, EARS2,
ELF1, FSCN1, CLASRP, MTRF1L, ACTR3, WDR4, FSD1L, SKIC8, NEURL1, CENPF, PHF5A, ABT1, DBNL, TCP11, SMAP2, RPP25, DEAF1, ANXA7, KNTC1, VWA2, POR, NAXE, NOVA2, EPB41L1, ST14,
GLTP, GPBP1L1, CNOT10, HSD17B11, PPM1J, CSK, PA2G4, TSPAN14, REEP1, SNX21, ZFP28, RMND5A, TAB3, SUGP2, NXT1, ELP1, RPS8, MAZ, ATP13A1, EPS15, MTX1, AHCTF1, FASTK, GPS1, ADGRG5,
GPRC5A, BMP8B, CELF1, KLF3, HEMK1, RPL23, RCN1, MLF2, HSPE1, DRAM2, NCAPG2, HSPB1, PARK7, USP15, FOXM1, VPS26C, KLC1, FRAT2, SPRY1, BIRC5, DIABLO, SUZ12, CPT1C, GRN, OSBPL1A,
PCNA, SINHCAF, LRFN4, PDCD10, RNF44, PLEKHF2, DRG1, AGPAT4, MED26, MAP4K4, ACYP1, ARMC7, VAPA, DMAC2L, IGF2BP3, PPM1B, SORBS3, CNBP, CASP9, TXNDC17, PRKAA1, MAPK9, XRN1, TXNIP, SF3B1,
MBOAT7, RPL41, DST, ARHGAP28, SMYD4, EFHD2, ARL2BP, GATD1, SMOC1

Experiment (factor, PMID, method, cell type, species): KLF4 18555785 CHIPSEQ MESC MOUSE
